Organism: Rattus norvegicus
Source: Rat Genome Database disease ontology annotations
Evidence codes: ISO sequence orthology

Genes annotated directly (46):
- Med12 (mediator complex subunit 12): ISO from ClinVar PMID:25741868
- Actb (actin, beta): ISO from ClinVar PMID:25741868
- Bptf (bromodomain PHD finger transcription factor): ISO from ClinVar PMID:25741868
- Frem1 (Fras1 related extracellular matrix 1): ISO from ClinVar PMID:25741868
- Pogz (pogo transposable element derived with ZNF domain): ISO from ClinVar PMID:25741868
- Gjb2 (gap junction protein, beta 2): ISO from ClinVar PMID:10508996
- Cdk13 (cyclin-dependent kinase 13): ISO from ClinVar PMID:25741868
- Snap25 (synaptosome associated protein 25): ISO from ClinVar PMID:25741868
- Foxc1 (forkhead box C1): ISO PMID:17653043
- Col5a2 (collagen type V alpha 2 chain): ISO from ClinVar PMID:25741868
- Ptch1 (patched 1): ISO from ClinVar PMID:25637381
- Asxl2 (ASXL transcriptional regulator 2): ISO from ClinVar PMID:27693232
- Pitx2 (paired-like homeodomain 2): ISO from ClinVar PMID:25741868
- Tbx5 (T-box transcription factor 5): ISO from ClinVar PMID:16183809
- Echs1 (enoyl-CoA hydratase, short chain 1): ISO from ClinVar PMID:25741868
- Col3a1 (collagen type III alpha 1 chain): ISO from ClinVar PMID:25741868
- Mycbp2 (MYC binding protein 2): ISO from ClinVar PMID:25741868
- Col11a1 (collagen type XI alpha 1 chain): ISO from ClinVar PMID:25741868
- Fuca1 (alpha-L-fucosidase 1): ISO from ClinVar PMID:10094192
- Kmt2d (lysine methyltransferase 2D): ISO from ClinVar PMID:28492532
- Traf7 (TNF receptor associated factor 7): ISO from ClinVar PMID:25741868
- Zfp532 (zinc finger protein 532): ISO from ClinVar PMID:25741868
- Ppp2r5d (protein phosphatase 2, regulatory subunit B', delta): ISO from ClinVar PMID:25741868
- Fgfr2 (fibroblast growth factor receptor 2): ISO from ClinVar PMID:16418739
- Chd4 (chromodomain helicase DNA binding protein 4): ISO from ClinVar PMID:25741868
- Kat6b (lysine acetyltransferase 6B): ISO from ClinVar PMID:25741868
- Wac (WW domain containing adaptor with coiled-coil): ISO from ClinVar PMID:25741868
- Dync1h1 (dynein cytoplasmic 1 heavy chain 1): ISO from ClinVar PMID:25741868
- Rnu6atac (RNA, U6atac small nuclear): ISO from ClinVar PMID:25741868
- Zbtb10 (zinc finger and BTB domain containing 10): ISO from ClinVar PMID:25741868
- Abcc9 (ATP binding cassette subfamily C member 9): ISO from ClinVar PMID:22608503
- Pax3 (paired box 3): ISO from ClinVar PMID:1347148
- Kmt2a (lysine methyltransferase 2A): ISO from ClinVar PMID:25741868
- Alms1 (ALMS1, centrosome and basal body associated protein): ISO from ClinVar PMID:17594715
- Hdac2 (histone deacetylase 2): ISO from ClinVar PMID:11302704
- Foxg1 (forkhead box G1): ISO from ClinVar PMID:19564653
- Ptpn11 (protein tyrosine phosphatase, non-receptor type 11): ISO from ClinVar PMID:11704759
- Efemp1 (EGF-like fibulin extracellular matrix protein 1): ISO from ClinVar PMID:28492532
- Dync2i1 (dynein 2 intermediate chain 1): ISO from ClinVar PMID:25741868
- Csnk2a1 (casein kinase 2 alpha 1): ISO from ClinVar PMID:27048600
- Kdm3b (lysine demethylase 3B): ISO from ClinVar PMID:25741868
- Ahdc1 (AT hook, DNA binding motif, containing 1): ISO from ClinVar PMID:25741868
- Macf1 (microtubule-actin crosslinking factor 1): ISO from ClinVar PMID:25741868
- Ep300 (EP300 lysine acetyltransferase): ISO from ClinVar PMID:25741868
- Raf1 (Raf-1 proto-oncogene, serine/threonine kinase): ISO from ClinVar PMID:17603483
- Scn2a (sodium voltage-gated channel alpha subunit 2): ISO from ClinVar PMID:25741868

Genes annotated directly: ISO from ClinVar (6):
Ints1, Jag1, Kdm5c, Nhs, Rac1, Stag2

Further genes annotated to more specific terms (2):
Adamts18 Mid1

Disease: Telecanthus
Identifier: DOID:9003591
Parent terms: is a Craniofacial Abnormalities
Child terms with annotated genes: Opitz GBBB syndrome (1); Microcornea, Myopic Chorioretinal Atrophy, and Telecanthus (1)
